# positive regulation of T cell differentiation

Organism: Canis lupus familiaris
Source: Gene Ontology annotations
Aspect: biological process
Evidence codes: IBA biological aspect of ancestor; IEA electronic annotation

Any process that activates or increases the frequency, rate or extent of T cell differentiation.

Genes annotated directly (1):
- IL36B (interleukin 36 beta): involved in, IBA; IEA

Genes annotated directly: involved in, IEA (7):
CD27, GATA3, RAG1, RHOH, XBP1, ZAP70, ZMIZ1

Further genes annotated to more specific terms (28):
A0A8I3NB07, AMBRA1, ANXA1, AP3B1, BRD2, DUSP10, EP300, FOXO3, FOXP3, GLI3, IHH, IL23A, IL4I1, MALT1, NFKBIZ, NKAP, PCK1, PRKCZ, RARA, RASGRP1, SART1, SOCS5, SOX12, SOX4, TGFB1,
VSIR, ZBTB16, ZBTB7B

Identifier: GO:0045582
Synonyms: positive regulation of T lymphocyte differentiation; positive regulation of T-cell differentiation; positive regulation of T-lymphocyte differentiation; up regulation of T cell differentiation; up-regulation of T cell differentiation; upregulation of T cell differentiation
Parent terms: is a regulation of T cell differentiation; is a positive regulation of lymphocyte differentiation; is a positive regulation of T cell activation
Regulates: positively regulates T cell differentiation
Child terms with annotated genes: positive regulation of T cell differentiation in thymus (2); positive regulation of memory T cell differentiation (2); positive regulation of cytotoxic T cell differentiation (2); positive regulation of gamma-delta T cell differentiation (1); positive regulation of regulatory T cell differentiation (8); positive regulation of alpha-beta T cell differentiation (15)
